# labyrinthine layer development

Organism: Mus musculus
Source: Gene Ontology annotations
Aspect: biological process
Evidence codes: IBA biological aspect of ancestor; IGI genetic interaction; IMP mutant phenotype

The process in which the labyrinthine layer of the placenta progresses, from its formation to its mature state.

Genes annotated directly (15):
- Senp2 (SUMO/sentrin specific peptidase 2): acts upstream of or within, IMP (results in development of extraembryonic component) PMID:19090619
- Egln1 (egl-9 family hypoxia-inducible factor 1): acts upstream of or within, IMP (results in development of extraembryonic component) PMID:16966370
- Syde1 (synapse defective 1, Rho GTPase, homolog 1 (C. elegans)): acts upstream of or within, IMP PMID:27917469
- Syna (syncytin a): acts upstream of or within, IMP PMID:19564597
- Birc6 (baculoviral IAP repeat-containing 6): acts upstream of or within, IMP (results in development of extraembryonic component) PMID:15485903
- Rtl1 (retrotransposon Gaglike 1): acts upstream of or within, IMP PMID:26138477; IMP PMID:28111885
- Gab1 (growth factor receptor bound protein 2-associated protein 1): acts upstream of or within, IMP (results in development of extraembryonic component) PMID:10779359
- Cited1 (Cbp/p300-interacting transactivator with Glu/Asp-rich carboxy-terminal domain 1): acts upstream of or within, IMP (results in development of extraembryonic vascular system) PMID:14673158
- Cdx2 (caudal type homeobox 2): acts upstream of or within, IGI with Cdx4 (results in development of extraembryonic component) PMID:19853565
- Vash2 (vasohibin 2): acts upstream of or within, IMP (occurs in labyrinthine zone) PMID:25184477
- Cdx4 (caudal type homeobox 4): acts upstream of or within, IGI with Cdx2 (results in development of extraembryonic component) PMID:19853565
- Map2k1 (mitogen-activated protein kinase kinase 1): acts upstream of or within, IMP (results in development of extraembryonic vascular system) PMID:10209122
- Mir127 (microRNA 127): acts upstream of or within, IMP (has input Rtl1) PMID:26138477
- Pcdh12 (protocadherin 12): acts upstream of or within, IMP (results in development of extraembryonic component) PMID:18477666
- Ggnbp2 (gametogenetin binding protein 2): acts upstream of or within, IMP PMID:26764350 | involved in, IBA

Further genes annotated to more specific terms (47):
Plg, Grb2, Gjb5, Spint2, Hes1, Junb, Erf, Zfp36l1, Adm, Ovol2, Nfe2, St14, Fgfr2, Ncoa6, Lef1, Grhl2, Mapk1, Llgl2, Esx1, Vash1, Tmed2, Bmp7, Rspo3, Hs6st1, Plcd3,
Il10, Nsdhl, Rbpj, Synb, Fbxw8, Wnt7b, Ncoa1, Plcd1, Itga4, Vcam1, Spint1, Wnt2, Socs3, Dnajb6, Ncoa3, Hey2, Akt1, Gcm1, Hey1, Ccn1, Fzd5, Bmp5

Identifier: GO:0060711
Parent terms: is a animal gross anatomical part developmental process; part of embryonic placenta development
Child terms with annotated genes: epithelial cell differentiation involved in embryonic placenta development (3); labyrinthine layer morphogenesis (28); syncytiotrophoblast cell differentiation involved in labyrinthine layer development (2); labyrinthine layer blood vessel development (27)
